Organism: Caenorhabditis elegans
Source: WormEnrichr library Pfam Domains 2019
Set type: genes whose proteins contain a domain or belong to a family

Genes (16):
gcy-1 gcy-13 gcy-14 gcy-17 gcy-2 gcy-20 gcy-22 gcy-31 gcy-32 gcy-33 gcy-34 gcy-35 gcy-36 gcy-37 gcy-6 gcy-7

Set: HNOBA
